# dilated cardiomyopathy 1FF

Organism: Xenopus laevis
Source: Alliance of Genome Resources disease annotations
Evidence codes: IEA electronic annotation

A dilated cardiomyopathy that has material basis in mutation in the TNNI3 gene on chromosome 19q13.42.

Associated genes (2):
- tnni3.L (troponin I3, cardiac type L homeolog): implicated via orthology, IEA based on TNNI3 (Hsa)
- tnni3.S (troponin I3, cardiac type S homeolog): implicated via orthology, IEA based on TNNI3 (Hsa)

Identifier: DOID:0110459
Synonyms: CMD1FF
Parent terms: is a monogenic disease; is a dilated cardiomyopathy
